Structure: infraorbital
Species: Danio rerio
Database: Alliance of Genome Resources curated wild-type expression
Description: Dermal bone that is situated under or posterior to the eye and associated with the infraorbital sensory canal.
Identifier: ZFA:0000376
Parent terms: is a dermal bone; part of dermatocranium; part of orbital region
Aspect: zebrafish anatomy

Genes expressed here (1):
- fgfr3 (fibroblast growth factor receptor 3): (Larval:Days 21-29, RNA in situ) PMID:29630949; (Adult, RNA in situ) PMID:29630949
